Organism: Homo sapiens
Source: Harmonizome dataset CCLE Cell Line Proteomics
Set type: cell line
Association: gene-cell line associations by differential expression of genes across cell lines
Measurement: protein expression by mass spectrometry

Genes (318):
SDC2, ACVR1B, TYW3, PEX12, CEP68, GSKIP, SENP8, PCBP2, CGAS, HPS5, ELK1, SMG5, RBM15B, TSPAN13, TMEM179B, UBTD2, KIN, ST7, UQCR10, YES1, TMED3, HEXIM1, TRAF3IP2, SPRY1, BAIAP2,
TSC22D1, CDK19, PAX9, UBE2A, ZFP64, POLE2, ATG4A, TRNAU1AP, SACS, WRAP53, PTPRZ1, LEF1, MRPL37, PACSIN1, INO80E, SH3BP5, CDC45, CBX6, CCDC175, STC2, IGHMBP2, PSG1, MTFR2, NAT1, PIGK,
DKC1, MB, TUBB2A, LY6D, UROD, PURG, EPRS1, ADNP, STON1, BIN3, ATXN2, DCTN2, CSE1L, PPFIBP1, FAM241B, MTREX, HIBCH, MRPL45, N4BP2, UBE2C, PPFIBP2, NEB, SLF2, STAM, PLPP6,
NRIP1, CHAC2, PALM, TMPO, PDE5A, RBM19, CNNM2, GFOD2, CEP152, SARS1, VAMP5, KIF23, HNRNPA1, TRA2B, TRIM9, SHCBP1, RBM7, RAB1B, CCDC106, LPCAT3, MRPL19, TROAP, RCOR3, KLF10, PCDHB2,
DNAJC3, NUBP1, SCN11A, VAMP3, HARS1, SUPT4H1, PGM5, TBCEL, TBC1D20, IGF2BP3, PTP4A2, DDX54, NDUFAF5, SORL1, UBXN4, WWC3, MICB, ALG12, AGPAT2, PHLDB1, INTS3, ZMIZ2, LIMCH1, FASTKD2, PITPNB,
C2CD5, DHPS, LAMTOR2, RBM15, DOCK10, RANBP9, BCAT1, ZNF280C, ATP5F1A, CLOCK, ELP5, GLIPR2, GSTA5, NR2C1, ATG4B, TUSC1, CAPZA2, JMJD7, SETD3, CAB39, ZFYVE19, MRPL24, IKBKG, MAP1B, ZNF507,
SLX4, SLC37A2, RABGAP1L, LRCH2, KIF18A, WDR1, TRIM44, PRKCSH, RAP1GAP, SPTBN2, B4GALT1, KLHL12, ZNF408, ZNHIT1, LPIN2, PDE4DIP, SMARCB1, ELOF1, RABEP1, GDF1, COMMD5, ATP5MG, MCOLN1, BLVRB, MAP4,
NHSL1, MYH9, EBNA1BP2, NME4, KIF2A, RHOA, GDPGP1, CNNM4, CYLD, RABGGTA, KIF5C, CEP135, ABCC1, CLDN1, CRYBG2, FRMD5, GJA1, SNRPD1, ARFGAP2, EPHA2, PPP4R2, EIF3M, SYNRG, ULK1, ZCCHC9,
LDHA, PSMB10, KIF7, SNX1, ATF7IP, BBC3, RSBN1L, GTF2A1, GPSM2, PEX13, CEACAM1, MRPL38, NOC3L, UHRF1, EXOSC10, IGF2BP1, ELOVL5, FNIP1, SMPDL3A, CTNNBIP1, HADHA, VEZF1, CCT5, ATP5PB, TMEM94,
GNAI1, YDJC, IFT38, CACNA2D1, TRAPPC6B, TIMELESS, KLF12, STXBP6, RAB35, SNRNP48, FAF1, FECH, LZIC, GGH, TMEM184B, MAP3K5, CRTC2, CHCHD5, TIMM10, PLSCR3, ELOVL1, CD46, MXRA5, AKAP12, PIH1D1,
LPXN, PACS1, ARPC2, DOT1L, CTSA, SMURF1, ITGA2B, VRK1, ANKRD17, APOE, PIK3C3, CAPS, BAG3, BPGM, RBM4, ALDOA, NSUN5, NRG1, NCAPG2, RENBP, IRAK1, MGRN1, C1QBP, DLG1, RNASEH2B,
FNTA, OGFRL1, PPP4C, RSF1, NR5A1, WWOX, CLK2, CDV3, TMOD3, RCCD1, PZP, SLC38A9, NUP214, ITPR2, MRPL28, RPL22L1, DEAF1, P4HB, ARFRP1, SLC50A1, ESRRA, RAP1A, LZTS3, ETV3, GRHL2,
SPRYD4, GPX8, KHDC4, PKM, NQO1, ACTA2, WDR89, CCDC97, CPLX1, SNX6, ITPA, ABCB7, THEMIS2, ZNF777, PRKAR2A, CD9, CDIPT, BEND3

Set: CORL105_LUNG
Lung Adenocarcinoma cell line (Cancer Cell Line Encyclopedia)
Link: https://depmap.org/portal/cell_line/CORL105_LUNG
